photoreceptor cell
Drosophila melanogaster, FlyBase phenotype annotations (phenotypic class, or the anatomical structure affected)

Genes whose perturbation gives this phenotype (42):
- baz (bazooka): baz<4> (somatic clone) PMID:14569003
- bgm (bubblegum): bgm<1> PMID:10373116
- BicD (Bicaudal D): BicD<r> (precursor & nucleus) PMID:15582780
- bur (burgundy): bur<k07130> PMID:16322525; bur<e10> PMID:16322525; bur<k07130> (somatic clone, cell autonomous) PMID:16322525
- capt (capulet): capt<E636> (somatic clone) PMID:10847682; capt<E593> (somatic clone) PMID:10847682
- chic (chickadee): chic<221> (somatic clone) PMID:10847682
- dock (dreadlocks): dock<unspecified> (somatic clone) PMID:10847683; dock<3> PMID:8646773; dock<unspecified> PMID:10399914; 3 more
- EndoA (Endophilin A): EndoA<EP927> (somatic clone)
- eya (eyes absent): eya<1> PMID:8756723
- Fmr1 (Fragile X messenger ribonucleoprotein 1): Fmr1<Δ50M> PMID:11733059
- fry (furry): fry<s308> (somatic clone) PMID:9475739
- gl (glass): gl<1> PMID:1898850; gl<60j> PMID:1898850
- Hem (HEM-protein): Hem<Δ2-6> PMID:10766742
- hh (hedgehog): hh<ts2> PMID:8756723; hh<bar3> PMID:8756723
- hth (homothorax): hth<P1-Δ15> (ventral) PMID:9450936
- InR (Insulin-like receptor): InR<273> PMID:12702880
- klar (klarsicht): klar<marb-CD4> PMID:15579692
- Lar (Leukocyte-antigen-related-like): Lar<451> (somatic clone) PMID:11683994
- Lis-1 (Lissencephaly-1): Lis-1<k13209> PMID:10559989
- msn (misshapen): msn<102> (precursor & nucleus, somatic clone) PMID:15582780; msn<03349> PMID:12467587
- N (Notch): N<spl-1> (male) PMID:15113404
- ninaA (neither inactivation nor afterpotential A): ninaA<1> PMID:1913822
- ninaE (neither inactivation nor afterpotential E): ninaE<ΔAsn196> PMID:10811808; ninaE<ΔAsn20> PMID:10811808
- not (non-stop): not<unspecified> PMID:11182084
- Pak (p21-activated kinase): Pak<GMR.Tag:Myr(Src64B)> PMID:10399914; Pak<6> PMID:10399914; Pak<20> (somatic clone) PMID:10847683; 2 more
- PolG1 (DNA polymerase gamma subunit 1): PolG1<3> PMID:10581287; PolG1<9> PMID:10581287
- ptc (patched): ptc<5> PMID:9431805
- Ptp69D (Protein tyrosine phosphatase 69D): Ptp69D<H24> (somatic clone) PMID:10648243; Ptp69D<D1689> (somatic clone) PMID:10648243; Ptp69D<D1515> (somatic clone) PMID:10648243
- ras (raspberry): ras<11> PMID:16322525; ras<G0002> PMID:16322525
- sd-2 (sd-2): sd-2<16> (somatic clone) PMID:14504225
- sd-9 (sd-9): sd-9<28> (somatic clone) PMID:14504225
- sdt (stardust): sdt<XP> (somatic clone) PMID:12900452
- seq (sequoia): seq<22> (somatic clone) PMID:11709187
- shi (shibire): shi<1> PMID:8909551
- smo (smoothened): smo<3> PMID:10225994
- stan (starry night): stan<E59> PMID:12747830
- Su(H) (Suppressor of Hairless): Su(H)<E86>
- svp (seven up): svp<sd-22> (somatic clone) PMID:14504225
- Syt1 (Synaptotagmin 1): Syt1<AD4> PMID:16979562
- trio (trio): trio<8> (somatic clone) PMID:10847683; trio<1> (somatic clone) PMID:10847683; trio<GEF1.GMR.Tag:MYC> PMID:11919634; 1 more
- trp (transient receptor potential): trp<2> PMID:8646774
- trpl (transient receptor potential-like): trpl<302> PMID:8646774
